rno-miR-92b-3p
Rattus norvegicus, miRDB v6.0

Method: targets predicted by MirTarget, scored from 50 to 100; a score above 80 is most likely real

Predicted targets, score 80 to 90 (83):
Tnpo1, Hao2, Insig1, Fkbp1a, Ezh2, Rnf180, Scaf11, Pon2, Bsdc1, Sim2, Mier3, Abhd13, Glra1, Pias4, Rimbp2, Dus2, Ddc, Plekha1, Tmem229a, Tcf21, Dynlt3, Fmr1, Gramd1b, Lats2, Grip2,
Tacc2, Ankrd44, Rgl1, Grid2, Per2, Syap1, Mapk8, Npc1, Gnpda2, Synj1, Ppp1r12c, Cog3, Rad21, Tpcn1, Bbs7, Ccnc, Fzd10, Ube2z, Gata6, Dyrk2, Tagap, Wrnip1, Snap29, Akap10, Nefh,
Zfp385d, Herc2, Luzp1, Slc38a2, Col1a2, Itga8, Zim1, Sertad3, Grp, Bcat2, Gramd2b, Aida, Stk39, Cdk16, Sort1, Mylip, Wasl, Fam20c, Slc25a32, Pcmtd1, Fam135a, Prkar1b, Nr1d2, Dstyk, Ddx3x,
Trak2, Sorl1, Osbpl8, Polk, Bcl2l11, Klhl29, Srpra, Dusp5

Predicted targets, score 90 to 100 (67):
Slc17a6 Tgif1 Rgs17 Plekhb2 Lhfpl2 Adam10 Nox4 Itprid2 Cldn11 Tent4a Ptpro Gata2 Bltp1 Pkdcc Itga5 Kmt5b Ppp1r37 Hnf1b Rbpms2 Fnip1 Hivep1 Xrn1 Peak1 Nefm Zfp287
Arf1 Slc24a3 Ppcs Armc1 Pcolce2 Aars1 Ptar1 Bcl11b Cdca7l Dcaf6 Tob1 Cbln4 Bloc1s4 Cd69 Btg2 Ccnjl Usp28 Ttc9 P3h3 Usp36 Rhpn2 Spryd4 Hps6 Itpr1 Isca1
Map1b Edem1 Tfdp2 Atxn3 Klf4 Dnajb9 Pip5k1c Ugp2 Man2a1 Pnisr Klhl14 Slc12a5 Gfpt2 Adamtsl3 Rsbn1 Tef Pp2d1

Transcript models since retired from RefSeq, score 80 or more (1):
- NM_001105789
